# ALCAM

Organism: Homo sapiens
Source: Harmonizome dataset Pathway Commons Protein-Protein Interactions
Set type: interacting protein
Association: protein-protein associations from low-throughput or high-throughput protein-protein interaction data
Measurement: association by data aggregation

activated leukocyte cell adhesion molecule. This gene encodes activated leukocyte cell adhesion molecule (ALCAM), also known as CD166 (cluster of differentiation 166), which is a member of a subfamily of immunoglobulin receptors with five immunoglobulin-like domains (VVC2C2C2) in the extracellular domain. This protein binds to T-cell differentiation antigene CD6, and is implicated in the processes of cell adhesion and migration. Multiple alternatively spliced transcript variants encoding different isoforms have been found. [provided by RefSeq, Aug 2011] (NCBI Entrez Gene Database, 214)

Genes (24):
CLTA EGFR TUBA4A ATP1B1 GRB2 ART3 CAV2 CALM1 ATP1A1 CAV1 HOXC10 SLC3A2 LYN S100A9 GAPDH CLTCL1 ICAM1 SFN UBC LGALS1 CD6 HNF4A SEC13 LGALS3

Link: http://www.ncbi.nlm.nih.gov/gene/214
